Organism: Homo sapiens
Source: Harmonizome dataset GeneRIF Biological Term Annotations
Set type: biological term
Association: gene-biological term associations from literature-supported statements describing functions of genes
Measurement: association by literature curation

Genes (238):
RPL10A, NR4A2, MBD2, PRKCB, ATF3, NR4A1, CHD7, AKT1, EEFSEC, MMP1, TSC1, RPS4Y2, RNY5, OAZ3, RPLP1, FGF3, RPL13A, RPL10, SOCS3, UNG, TIA1, CREB1, EPAS1, WDR3, PEA15,
RPS26, RRN3, LAS1L, POLDIP3, MXD1, EIF2S1, SNAI1, BAZ1B, RPS14, MKNK1, MRPL14, RPS6KA1, LRRK2, CCR5, YWHAB, MIR128-2, POLR1C, NAA10, NVL, KCNA3, CYBA, RPS25, MRPS16, OAZ2, WRN,
S100B, MID1, SRY, RELA, RRP15, EIF5, PHF2, DDX21, IFITM3, ELK1, CSF2, CNBP, NSA2, HM13, CSNK1E, POLR1A, ZBTB17, EIF5A2, MRPS22, RPL15, NFKB1, YY1, TTF1, RPS6KB1, NOP16,
HNRNPM, RPS3A, PRMT3, RPL5, XRCC5, MAP3K7, CDK9, KDM2B, PNMA3, TRAP1, SUV39H1, RUNX1, RPS27A, RPS5, KDM2A, CCT2, HTT, RPLP2, RUNX1T1, RPS17, PABPC1, IFIT1, RPS16, EIF1AX, TYMS,
RPL11, NPM1, XRCC6, MRPS12, EIF5B, TP53, TNF, LTO1, NEDD8, GATA1, HCK, RPS6KA6, HIF1A, KRT17, FLI1, FLNA, CEBPB, MRPL44, MRPL10, PKM, MAPK3, TNFSF13B, EIF4B, EIF4E, YBX1,
CSNK1D, EIF1, EHMT2, RPS13, EIF5A, MIR24-1, PEG10, CACNA1A, RPS15, CELF1, METTL17, GRK2, TCOF1, SPIN1, SSB, NAA15, DIS3, RPS19, POLR1D, RPL13, LETMD1, FGFR1, TLR2, DKC1, PRKDC,
RPS7, EIF4EBP1, MYO5B, RPL23, MYC, DAP3, CTCF, HNRNPD, VHL, ZBED1, NOL9, MRPL41, NMNAT1, NOP53, RPLP0, BRAF, CXCL12, RPS10, PHF8, RPS9, ABCE1, RPAIN, RAB34, HELZ, SRPK1,
TFB1M, MRPL23, HNRNPC, SPTY2D1, RPL30, PIM1, YWHAZ, RPS6, SECISBP2, TP63, HSPD1, MALSU1, ERCC6, RPS6KB2, MAPK14, GSK3A, RRP1B, RPSA, RPL22, RBBP6, RPS3, NEWENTRY, IL17F, MDM4, OSTF1,
RACK1, KHDRBS1, MRPS5, PTPA, EGR1, EIF3A, TUBA1B, RIMKLB, RPL6, TSC2, RPL39L, HDLBP, MYBBP1A, NOD2, RPS2, CDKN2A, RPL35, HSPA4, MTOR, RICTOR, PDCD11, RPS6KA3, IGF1R, RPL21, C6orf89,
MDM2, APOB, SIK3, OAZ1, RPL29, TLR4, RNR2, RPS18, SMARCA5, RPL35A, EIF2AK2, MRPL3, EIF4E2

Gene list: ribosomal
